Panel: Leukodystrophy - adult onset
Organism: Homo sapiens
Source: PanelApp Australia gene panels (green: diagnostic grade; amber: borderline; red: low evidence)
This panel is maintained by the Royal Melbourne Hospital for use in the Royal Melbourne Hospital "adult" neurogenetics clinic. It contains genes that cause white matter disorders (including leukoencephalopathies) with an adolescent or adult onset. This is a consensus panel used by VCGS. This panel has been compared against the Genomics England PanelApp 'White matter disorders - adult onset' panel, and all discrepancies have been resolved, with reciprocal feedback provided to Genomics England, 21/6/2020. Where age of onset is unclear, please use the Leukodystrophy Superpanel, which also includes childhood onset conditions.
Parent terms: is a Neurology and neurodevelopmental disorders

Genes on the panel (102):
- PSEN2 (presenilin 2): green, (monoallelic; early-onset autosomal dominant Alzheimer disease MONDO:0015140) PMID:36845656
- RNASEH2A (ribonuclease H2 subunit A): green, (biallelic; Aicardi-Goutieres syndrome 4, 610333)
- TYMP (thymidine phosphorylase): green, (biallelic; Mitochondrial DNA depletion syndrome 1 (MNGIE type), MIM#	603041) PMID:9924029 PMID:10852545
- PLD3 (phospholipase D family member 3): amber, (biallelic; Leukodystrophy)
- L2HGDH (L-2-hydroxyglutarate dehydrogenase): green, (biallelic; L-2-hydroxyglutaric aciduria, 236792) PMID:10399870
- EIF2B2 (eukaryotic translation initiation factor 2B subunit beta): green, (biallelic; Leukoencephalopathy with vanishing white matter MONDO:0011380) PMID:20301435
- SAMHD1 (SAM and HD domain containing deoxynucleoside triphosphate triphosphohydrolase 1): green, (biallelic; Aicardi-Goutieres syndrome 5, 612952) PMID:19525956
- HEXA (hexosaminidase subunit alpha): green, (biallelic; GM2-gangliosidosis, several forms, Tay-Sachs disease, [Hex A pseudodeficiency], 272800)
- STXBP2 (syntaxin binding protein 2): red, (biallelic; Hemophagocytic lymphohistiocytosis, familial, 5 613101)
- NOTCH3 (notch receptor 3): green, (both monoallelic and biallelic (but biallelic mutations cause a more severe disease form); neurodevelopmental disorder MONDO:0700092, NOTCH3-related; Cerebral arteriopathy with subcortical infarcts and leukoencephalopathy 1 MIM#125310)
- AARS2 (alanyl-tRNA synthetase 2, mitochondrial): green, (biallelic; Leukoencephalopathy, progressive, with ovarian failure, 615889)
- PTEN (phosphatase and tensin homolog): green, (monoallelic; Cowden syndrome 1, MIM# 158350) PMID:29720545 PMID:29152901
- SPAST (spastin): amber, (monoallelic; Spastic paraplegia 4, autosomal dominant 182601) PMID:23968121
- MAN2B1 (mannosidase alpha class 2B member 1): green, (biallelic; Mannosidosis, alpha-, types I and II, MIM#248500)
- ZFYVE26 (zinc finger FYVE-type containing 26): green, (biallelic; Spastic paraplegia 15, autosomal recessive, 270700)
- GJC2 (gap junction protein gamma 2): green, (biallelic; Leukodystrophy, hypomyelinating, 2, 608804,)
- PSEN1 (presenilin 1): green, (monoallelic; early-onset autosomal dominant Alzheimer disease MONDO:0015140) PMID:36845656
- C1R (complement C1r): green, (monoallelic; Ehlers-Danlos syndrome, periodontal type, 1 (MIM# 130080); Leukodystrophy - adult onset) PMID:8958339 PMID:30535813
- LARS2 (leucyl-tRNA synthetase 2, mitochondrial): green, (biallelic; Leukodystrophy) PMID:32442335 PMID:30737337
- NPC1 (NPC intracellular cholesterol transporter 1): green, (biallelic; Niemann-Pick disease, type C1/D 257220) PMID:26910362 PMID:29406968
- AARS1 (alanyl-tRNA synthetase 1): amber, (monoallelic; Leukoencephalopathy, hereditary diffuse, with spheroids 2, MIM# 619661) PMID:31775912
- TACO1 (translational activator of cytochrome c oxidase I): red, (biallelic; Leukoencephalopathy, adult onset) PMID:33709035
- ARSA (arylsulfatase A): green, (biallelic; Metachromatic leukodystrophy, 250100)
- TYROBP (transmembrane immune signaling adaptor TYROBP): green, (biallelic; Polycystic lipomembranous osteodysplasia with sclerosing leukoencephalopathy 1, 221770)
- MAPT (microtubule associated protein tau): green, (monoallelic; semantic dementia	MONDO:0010857) PMID:33802612 PMID:36970046
- CYP7B1 (cytochrome P450 family 7 subfamily B member 1): green, (biallelic; Spastic paraplegia 5A, autosomal recessive 270800) PMID:24117163 PMID:19439420
- COL4A1 (collagen type IV alpha 1 chain): green, (monoallelic; Angiopathy, hereditary, with nephropathy, aneurysms, and muscle cramps, 611773; Brain small vessel disease with or without ocular anomalies, 175780)
- EPRS1 (glutamyl-prolyl-tRNA synthetase 1): green, (biallelic; Leukodystrophy, hypomyelinating, 15, MIM#617951) PMID:29576217
- GBE1 (1,4-alpha-glucan branching enzyme 1): green, (biallelic; Polyglucosan body disease, adult form, 263570)
- TPP2 (tripeptidyl peptidase 2): green, (biallelic; Immunodeficiency 78 with autoimmunity and developmental delay, MIM# 619220) PMID:25414442
- POLG (DNA polymerase gamma, catalytic subunit): green, (biallelic; Mitochondrial DNA depletion syndrome 4B (MNGIE type)        613662; Mitochondrial recessive ataxia syndrome (includes SANDO and SCAE)        607459)
- CSF1R (colony stimulating factor 1 receptor): green, (monoallelic; Leukoencephalopathy, diffuse hereditary, with spheroids, 221820)
- ZNF319 (zinc finger protein 319): red, (biallelic; Leukodystrophy, MONDO:0019046, ZNF319-related) PMID:40820230
- GLA (galactosidase alpha): green, (x-linked; Fabry disease, Fabry disease, cardiac variant,  301500)
- GFAP (glial fibrillary acidic protein): green, (monoallelic; Alexander disease, 203450)
- CLCN2 (chloride voltage-gated channel 2): green, (biallelic; Leukoencephalopathy with ataxia, 615651) PMID:23707145
- DARS2 (aspartyl-tRNA synthetase 2, mitochondrial): green, (biallelic; Leukoencephalopathy with brain stem and spinal cord involvement and lactate elevation, 611105) PMID:17384640 PMID:15002045
- DARS1 (aspartyl-tRNA synthetase 1): green, (biallelic; Hypomyelination with brainstem and spinal cord involvement and leg spasticity, 615281) PMID:25527264 PMID:23643384
- CYP27A1 (cytochrome P450 family 27 subfamily A member 1): green, (biallelic; Cerebrotendinous xanthomatosis, 213700)
- GAN (gigaxonin): red, (biallelic; Giant axonal neuropathy-1, MIM#256850)
- UNC13D (unc-13 homolog D): red, (biallelic; Hemophagocytic lymphohistiocytosis, familial, 3 608898)
- SLC17A5 (solute carrier family 17 member 5): green, (biallelic; General Leukodystrophy & Mitochondrial Leukoencephalopathy)
- PSAP (prosaposin): green, (biallelic; Metachromatic leukodystrophy due to SAP-b deficiency, 249900; Krabbe disease, atypical, 611722) PMID:26462614
- MCOLN1 (mucolipin TRP cation channel 1): amber, (biallelic; Mucolipidosis IV,  252650)
- SNORD118 (small nucleolar RNA, C/D box 118): green, (biallelic; 614561; Leukoencephalopathy, brain calcifications and cysts, 614561) PMID:27571260
- POLR1C (RNA polymerase I and III subunit C): green, (biallelic; Leukodystrophy, hypomyelinating, 11, MIM# 616494) PMID:26151409 PMID:32042905
- GCDH (glutaryl-CoA dehydrogenase): amber, (biallelic; Glutaric aciduria, type I, MIM#231670)
- LIG3 (DNA ligase 3): green, (biallelic; Mitochondrial DNA depletion syndrome 20 (MNGIE type), MIM# 619780) PMID:33855352
- RPIA (ribose 5-phosphate isomerase A): green, (biallelic; Ribose 5-phosphate isomerase deficiency, MIM#608611) PMID:31247379 PMID:14988808
- LAMB1 (laminin subunit beta 1): green, (monoallelic; Leukoencephalopathy, adult-onset, MIM#	621424) PMID:32548278
- POLG2 (DNA polymerase gamma 2, accessory subunit): amber, (monoallelic; Progressive external ophthalmoplegia with mitochondrial DNA deletions, autosomal dominant 4 610131) PMID:25655951
- CTC1 (CST telomere replication complex component 1): amber, (biallelic; Cerebroretinal microangiopathy with calcifications and cysts, 612199) PMID:22267198 PMID:22387016
- EARS2 (glutamyl-tRNA synthetase 2, mitochondrial): red, (biallelic; Combined oxidative phosphorylation deficiency 12, 614924; Leukoencephalopathy with thalamus and brainstem involvement and high lactate) PMID:22492562 PMID:23008233
- SPG7 (SPG7 matrix AAA peptidase subunit, paraplegin): amber, (both monoallelic and biallelic; Spastic paraplegia 7, autosomal recessive 607259) PMID:20108356 PMID:17646629
- TWNK (twinkle mtDNA helicase): amber, (both monoallelic and biallelic; Mitochondrial DNA depletion syndrome 7 (hepatocerebral type) 271245; Perrault syndrome 5 616138) PMID:31455269 PMID:19353676
- PAH (phenylalanine hydroxylase): green, (biallelic; Phenylketonuria, [Hyperphenylalaninemia, non-PKU mild], 261600) PMID:31636599 PMID:32141105
- AUH (AU RNA binding methylglutaconyl-CoA hydratase): green, (biallelic; 3-methylglutaconic aciduria, type I, MIM#250950) PMID:20855850
- SPG21 (SPG21 abhydrolase domain containing, maspardin): green, (biallelic; Mast syndrome 248900) PMID:14564668
- APP (amyloid beta precursor protein): green, (monoallelic; early-onset autosomal dominant Alzheimer disease MONDO:0015140) PMID:36845656
- CTSA (cathepsin A): green, (monoallelic; Brain small vessel disease 6 with leukoencephalopathy, MIM# 621394) PMID:31177426
- RNASEH2C (ribonuclease H2 subunit C): green, (biallelic; Aicardi-Goutieres syndrome 3, 610329)
- LMNB1 (lamin B1): green, (monoallelic; Leukodystrophy, adult-onset, autosomal dominant, MIM# 169500; Leukodystrophy, demyelinating, adult-onset, autosomal dominan, atypical, MIM#621061) PMID:16951681 PMID:30842973
- NPC2 (NPC intracellular cholesterol transporter 2): amber, (biallelic; Niemann-pick disease, type C2 607625) PMID:25396745
- EIF2B3 (eukaryotic translation initiation factor 2B subunit gamma): green, (biallelic; Leukoencephalopathy with vanishing white matter, MIM#603896, MONDO:0011380) PMID:20301435
- POLR3A (RNA polymerase III subunit A): green, (biallelic; Leukodystrophy, hypomyelinating, 7, with or without oligodontia and/or hypogonadotropic hypogonadism, 607694) PMID:31306222
- MTHFR (methylenetetrahydrofolate reductase): green, (biallelic; Homocystinuria due to MTHFR deficiency, 236250) PMID:29391032
- GJB1 (gap junction protein beta 1): green, (x-linked; Charcot-Marie-Tooth neuropathy, X-linked dominant, 1, 302800; Reversible posterior leukoencephalopathy) PMID:31842800
- RPS6KA3 (ribosomal protein S6 kinase A3): red, (x-linked; Coffin-Lowry syndrome, 303600) PMID:16691578
- COA8 (cytochrome c oxidase assembly factor 8): red, (biallelic; Mitochondrial complex IV deficiency, MIM#220110)
- ATP7B (ATPase copper transporting beta): amber, (biallelic; Wilson disease, 277900) PMID:16966556 PMID:12020274
- ANXA11 (annexin A11): amber, (monoallelic; Inclusion body myopathy and brain white matter abnormalities, MIM# 619733) PMID:34048612
- TUBB4A (tubulin beta 4A class IVa): green, (monoallelic; Leukodystrophy, hypomyelinating, 6, MIM#612438) PMID:28791129
- EIF2B5 (eukaryotic translation initiation factor 2B subunit epsilon): green, (biallelic; Leukoencephalopathy with vanishing white matter, 603896) PMID:20301435
- SPG11 (SPG11 vesicle trafficking associated, spatacsin): green, (biallelic; Charcot-Marie-Tooth disease, axonal, type 2X, 616668; Spastic paraplegia 11, autosomal recessive, MIM#604360) PMID:18067136
- EIF2B4 (eukaryotic translation initiation factor 2B subunit delta): green, (biallelic; Leukoencephalopathy with vanishing white matter, MIM#603896, MONDO:0011380) PMID:20301435
- RNASEH2B (ribonuclease H2 subunit B): green, (biallelic; Aicardi-Goutieres syndrome 2, 610181)
- GLB1 (galactosidase beta 1): green, (biallelic; GM1-gangliosidosis, type III, MIM#230650; white matter abnormality)
- HEPACAM (hepatic and glial cell adhesion molecule): green, (both monoallelic and biallelic (but biallelic mutations cause a more severe disease form); Megalencephalic leukoencephalopathy with subcortical cysts 2A, 613925; Megalencephalic leukoencephalopathy with subcortical cysts 2B, remitting, with or without) PMID:21419380 PMID:21419380
- DCAF17 (DDB1 and CUL4 associated factor 17): green, (biallelic; Woodhouse-Sakati syndrome, MIM#241080) PMID:31347785
- MLC1 (modulator of VRAC current 1): amber, (biallelic; Megalencephalic leukoencephalopathy with subcortical cysts (MLC); General Leukodystrophy & Mitochondrial Leukoencephalopathy) PMID:11254442 PMID:21419380
- HTRA1 (HtrA serine peptidase 1): green, (both monoallelic and biallelic; Cerebral arteriopathy, autosomal dominant, with subcortical infarcts and leukoencephalopathy, type 2, 616779; CARASIL syndrome, 600142)
- ASPA (aspartoacylase): green, (biallelic; General Leukodystrophy & Mitochondrial Leukoencephalopathy; Canavan disease, MIM# 271900) PMID:25655951
- RNF216 (ring finger protein 216): amber, (biallelic; Cerebellar ataxia and hypogonadotropic hypogonadism, 212840) PMID:28334938 PMID:26250479
- GALC (galactosylceramidase): green, (biallelic; Krabbe disease, 245200)
- ALDH3A2 (aldehyde dehydrogenase 3 family member A2): green, (biallelic; Sjogren-Larsson syndrome, 270200)
- ACTA2 (actin alpha 2, smooth muscle): green, (monoallelic; multisystemic smooth muscle dysfunction syndrome MONDO:0013452) PMID:29300374
- COL4A2 (collagen type IV alpha 2 chain): red, (monoallelic; Brain small vessel disease 2, 614483) PMID:30413629 PMID:27624120
- TREX1 (three prime repair exonuclease 1): green, (both monoallelic and biallelic; Aicardi-Goutieres syndrome 1, dominant and recessive, 225750; Vasculopathy, retinal, with cerebral leukodystrophy, 192315)
- MARS1 (methionyl-tRNA synthetase 1): red, (monoallelic; Charcot-Marie-Tooth disease, axonal, type 2U, 616280)
- GRN (granulin precursor): green, (monoallelic; GRN-related frontotemporal lobar degeneration with Tdp43 inclusions MONDO:0011842) PMID:36970046 PMID:36632182
- ITM2B (integral membrane protein 2B): amber, (monoallelic; ABri amyloidosis MONDO:0008306) PMID:10775542
- ABCD1 (ATP binding cassette subfamily D member 1): green, (x-linked; Adrenoleukodystrophy, Adrenomyeloneuropathy, adult, 300100)
- GJA1 (gap junction protein alpha 1): green, (both monoallelic and biallelic; Hereditary spastic paraplegia; Oculodentodigital dysplasia, 164200, Oculodentodigital dysplasia, autosomal recessive, 257850) PMID:31023660
- EIF2B1 (eukaryotic translation initiation factor 2B subunit alpha): green, (biallelic; Leukoencephalopathy with vanishing white matter, 603896) PMID:20301435
- CST3 (cystatin C): green, (monoallelic; Leukodystrophy, adult-onset, autosomal dominant, without amyloid angiopathy, MIM#621214) PMID:38489591
- POLR3B (RNA polymerase III subunit B): green, (biallelic; Leukodystrophy, hypomyelinating, 8, with or without oligodontia and/or hypogonadotropic hypogonadism, 614381) PMID:25339210
- TREM2 (triggering receptor expressed on myeloid cells 2): green, (biallelic; Polycystic lipomembranous osteodysplasia with sclerosing leukoencephalopathy 2, 618193) PMID:12080485 PMID:15883308
- PRNP (prion protein (Kanno blood group)): green, (monoallelic; fatal familial insomnia MONDO:0010808) PMID:25220284 PMID:24252267
- ADAR (adenosine deaminase RNA specific): green, (biallelic; Aicardi-Goutieres syndrome 6, 615010)
- RNASET2 (ribonuclease T2): amber, (biallelic; Leukoencephalopathy, cystic, without megalencephaly, 612951) PMID:19525954
- PLP1 (proteolipid protein 1): green, (x-linked; Pelizaeus-Merzbacher disease, 312080) PMID:16130097
- NOTCH1 (notch receptor 1): green, (monoallelic; Genetic cerebral small vessel disease (MONDO:0018787), NOTCH1-related) PMID:35947102
